Organism: Homo sapiens
Source: Gene Ontology annotations
Aspect: biological process
Evidence codes: IBA biological aspect of ancestor; IDA direct assay; IEA electronic annotation; ISS sequence or structural similarity; NAS non-traceable author statement

Genes annotated directly (13):
- BLOC1S3 (biogenesis of lysosomal organelles complex 1 subunit 3): involved in, IDA PMID:17182842
- BLOC1S5 (biogenesis of lysosomal organelles complex 1 subunit 5): involved in, IDA PMID:17182842
- BLOC1S6 (biogenesis of lysosomal organelles complex 1 subunit 6): involved in, IDA PMID:17182842; IBA
- GPR143 (G protein-coupled receptor 143): involved in, IDA PMID:19717472
- MAP2K1 (mitogen-activated protein kinase kinase 1): involved in, IEA
- MLPH (melanophilin): involved in, NAS PMID:11980908
- MREG (melanoregulin): involved in, IEA; IBA
- MYO5A (myosin VA): involved in, NAS PMID:11980908
- RAB11A (RAB11A, member RAS oncogene family): involved in, ISS; IBA; IEA
- RAB11B (RAB11B, member RAS oncogene family): involved in, ISS; IEA
- RAB17 (RAB17, member RAS oncogene family): involved in, ISS; IEA
- RAB1A (RAB1A, member RAS oncogene family): involved in, IEA
- RAB27A (RAB27A, member RAS oncogene family): involved in, NAS PMID:11980908

Genes annotated directly: involved in, ISS (6):
- BBS2 (Bardet-Biedl syndrome 2)
- BBS5 (Bardet-Biedl syndrome 5)
- BBS4 (Bardet-Biedl syndrome 4)
- BBS7 (Bardet-Biedl syndrome 7)
- MKKS (MKKS centrosomal shuttling protein)
- ARL6 (ARF like GTPase 6)

GO term: melanosome transport
The directed movement of melanosomes into, out of or within a cell, or between cells, by means of some agent such as a transporter or pore.
Identifier: GO:0032402
Parent terms: is a melanosome localization; is a establishment of melanosome localization; is a pigment granule transport
